microRNA set: pyroptosis (GO:0070269)
Species: Homo sapiens
Database: miEAA, GO Annotations indirect mature

microRNAs (246):
hsa-miR-7977, hsa-miR-302e, hsa-miR-3652, hsa-miR-4649-5p, hsa-miR-6799-3p, hsa-miR-4731-5p, hsa-miR-619-5p, hsa-miR-6884-5p, hsa-miR-4659a-3p, hsa-miR-6720-5p, hsa-miR-7855-5p, hsa-miR-32-5p, hsa-let-7b-5p, hsa-miR-6516-5p, hsa-miR-1225-3p, hsa-miR-7976, hsa-miR-6894-5p, hsa-miR-363-3p, hsa-miR-526b-3p, hsa-miR-6808-5p, hsa-miR-450b-5p, hsa-miR-24-3p, hsa-miR-1281, hsa-miR-1233-3p, hsa-miR-520e-3p,
hsa-miR-6796-5p, hsa-miR-4749-3p, hsa-miR-6746-5p, hsa-miR-6893-5p, hsa-miR-877-3p, hsa-miR-665, hsa-miR-93-3p, hsa-miR-548an, hsa-miR-485-5p, hsa-miR-3163, hsa-miR-210-5p, hsa-miR-6729-5p, hsa-miR-302a-3p, hsa-miR-29c-3p, hsa-miR-7703, hsa-miR-548aw, hsa-miR-4322, hsa-miR-520g-3p, hsa-miR-5089-5p, hsa-miR-338-3p, hsa-miR-627-3p, hsa-miR-7160-5p, hsa-miR-302c-3p, hsa-miR-642a-5p, hsa-miR-6769b-3p,
hsa-miR-4329, hsa-miR-4712-3p, hsa-miR-301a-5p, hsa-miR-19b-1-5p, hsa-miR-20b-5p, hsa-miR-410-3p, hsa-miR-4649-3p, hsa-miR-4723-3p, hsa-miR-25-3p, hsa-miR-4284, hsa-miR-4740-3p, hsa-miR-4753-3p, hsa-miR-495-3p, hsa-miR-302d-3p, hsa-miR-766-3p, hsa-miR-1251-3p, hsa-miR-302b-3p, hsa-miR-6771-5p, hsa-miR-1827, hsa-miR-1303, hsa-miR-146a-3p, hsa-miR-1227-3p, hsa-miR-5688, hsa-miR-8068, hsa-miR-301b-5p,
hsa-miR-6778-3p, hsa-miR-4252, hsa-miR-5000-5p, hsa-miR-5589-5p, hsa-miR-6727-3p, hsa-miR-146b-3p, hsa-miR-337-3p, hsa-miR-20a-5p, hsa-miR-324-3p, hsa-miR-3160-5p, hsa-miR-4279, hsa-miR-520a-5p, hsa-miR-193b-3p, hsa-miR-223-3p, hsa-miR-4486, hsa-miR-3659, hsa-miR-564, hsa-let-7a-5p, hsa-miR-508-5p, hsa-miR-92b-3p, hsa-miR-193b-5p, hsa-miR-1277-5p, hsa-miR-367-3p, hsa-miR-767-5p, hsa-miR-3922-5p,
hsa-miR-512-3p, hsa-miR-202-5p, hsa-miR-221-3p, hsa-miR-6749-3p, hsa-miR-6506-5p, hsa-miR-874-3p, hsa-miR-3975, hsa-miR-106a-5p, hsa-miR-5571-5p, hsa-miR-4296, hsa-miR-3135b, hsa-miR-661, hsa-miR-6512-3p, hsa-miR-6735-3p, hsa-miR-6515-3p, hsa-miR-335-5p, hsa-miR-7111-3p, hsa-miR-4530, hsa-miR-4251, hsa-miR-518a-5p, hsa-miR-3191-5p, hsa-miR-21-5p, hsa-miR-4265, hsa-miR-660-3p, hsa-miR-5682,
hsa-miR-520d-3p, hsa-miR-525-5p, hsa-let-7c-5p, hsa-miR-4430, hsa-miR-4659b-3p, hsa-miR-520a-3p, hsa-miR-4484, hsa-miR-3183, hsa-miR-7154-3p, hsa-miR-940, hsa-miR-4691-5p, hsa-miR-190a-3p, hsa-miR-6778-5p, hsa-miR-362-5p, hsa-miR-6765-5p, hsa-miR-93-5p, hsa-miR-500b-5p, hsa-miR-765, hsa-miR-527, hsa-miR-6871-3p, hsa-miR-5196-3p, hsa-miR-3173-5p, hsa-miR-6754-3p, hsa-miR-106b-5p, hsa-miR-124-3p,
hsa-miR-6504-3p, hsa-miR-5186, hsa-miR-5692a, hsa-miR-296-5p, hsa-miR-4704-3p, hsa-miR-2392, hsa-miR-4768-3p, hsa-miR-4423-3p, hsa-miR-26b-5p, hsa-miR-149-5p, hsa-miR-3180-5p, hsa-miR-520c-3p, hsa-miR-6792-3p, hsa-miR-6759-5p, hsa-miR-4537, hsa-miR-6752-3p, hsa-miR-5582-5p, hsa-miR-4445-5p, hsa-miR-939-3p, hsa-miR-4469, hsa-miR-29b-3p, hsa-miR-6892-3p, hsa-miR-3682-5p, hsa-miR-6807-5p, hsa-miR-150-5p,
hsa-miR-766-5p, hsa-miR-4654, hsa-miR-4778-3p, hsa-miR-1295b-3p, hsa-miR-374b-3p, hsa-miR-92a-3p, hsa-miR-29a-3p, hsa-miR-519d-3p, hsa-miR-6761-5p, hsa-miR-550b-2-5p, hsa-miR-1304-5p, hsa-miR-4793-5p, hsa-miR-17-5p, hsa-miR-383-3p, hsa-miR-34a-5p, hsa-miR-561-5p, hsa-miR-2467-5p, hsa-miR-4769-5p, hsa-miR-3188, hsa-miR-130b-5p, hsa-miR-145-5p, hsa-miR-4478, hsa-miR-6499-3p, hsa-miR-376b-3p, hsa-miR-6875-3p,
hsa-miR-5011-5p, hsa-miR-2276-5p, hsa-miR-1233-5p, hsa-miR-5087, hsa-miR-1-3p, hsa-miR-4693-3p, hsa-miR-455-3p, hsa-miR-2681-5p, hsa-miR-6768-3p, hsa-miR-520h, hsa-miR-1236-3p, hsa-miR-6747-3p, hsa-miR-4653-5p, hsa-miR-376a-3p, hsa-miR-6837-3p, hsa-miR-4753-5p, hsa-miR-4710, hsa-miR-373-3p, hsa-miR-505-3p, hsa-miR-4722-5p, hsa-miR-4707-3p, hsa-miR-876-3p, hsa-miR-6849-3p, hsa-miR-676-5p, hsa-miR-3921,
hsa-miR-5193, hsa-miR-6500-3p, hsa-miR-17-3p, hsa-miR-100-5p, hsa-miR-585-5p, hsa-miR-4793-3p, hsa-miR-6764-5p, hsa-miR-520b-3p, hsa-miR-4648, hsa-miR-186-3p, hsa-miR-412-3p, hsa-miR-1976, hsa-miR-4325, hsa-miR-3929, hsa-miR-744-3p, hsa-miR-5586-3p, hsa-miR-1913, hsa-miR-1915-3p, hsa-miR-4722-3p, hsa-miR-372-3p, hsa-miR-3622a-5p
